microRNA set: mir-1290
Species: Homo sapiens
Database: miEAA, miRBase Family precursor

microRNAs (1):
hsa-mir-1290
